Set: Monkeypox virus Zaire-96-I-16 A47R (gene: A47R)
Species: Homo sapiens
Database: Enrichr library Virus-Host PPI P-HIPSTer 2020
Set type: human proteins that interact, or are predicted to interact, with a virus or viral protein
Resource: http://phipster.org/

Genes (18):
APP, ATM, BAG3, BRCA1, EP300, GRB2, HSPA5, SFN, SRC, STAT1, STAT3, TRIM28, YWHAB, YWHAE, YWHAG, YWHAH, YWHAQ, YWHAZ
